GO term: AUU codon-amino acid adaptor activity
Species: Nakaseomyces glabratus CBS 138
Database: Gene Ontology annotations
Description: A triplet codon-amino acid adaptor activity that recognizes an AUU codon.
Identifier: GO:0033433
Synonyms: ATT codon-amino acid adaptor activity
Parent terms: is a triplet codon-amino acid adaptor activity
Aspect: molecular function
Evidence codes: ISM sequence model

Genes annotated directly (9):
- tI(AAU)8 (tRNA-Ile): enables, ISM PMID:9023104
- tI(AAU)4 (tRNA-Ile): enables, ISM PMID:9023104
- tI(AAU)7 (tRNA-Ile): enables, ISM PMID:9023104
- tI(AAU)1 (tRNA-Ile): enables, ISM PMID:9023104
- tI(AAU)5 (tRNA-Ile): enables, ISM PMID:9023104
- tI(AAU)3 (tRNA-Ile): enables, ISM PMID:9023104
- tI(AAU)6 (tRNA-Ile): enables, ISM PMID:9023104
- tI(AAU)9 (tRNA-Ile): enables, ISM PMID:9023104
- tI(AAU)2 (tRNA-Ile): enables, ISM PMID:9023104
